PACOCF3
Homo sapiens, DSigDB

Evidence: PubChem bioassay activity

Targets (1):
- CYP1A2 (cytochrome P450 family 1 subfamily A member 2)
